# cellular response to acidic pH

Organism: Drosophila melanogaster
Source: Gene Ontology annotations
Aspect: biological process
Evidence codes: IMP mutant phenotype

Any process that results in a change in state or activity of a cell (in terms of movement, secretion, enzyme production, gene expression, etc.) as a result of a pH stimulus with pH < 7. pH is a measure of the acidity or basicity of an aqueous solution.

Genes annotated directly (1):
- Ir64a (Ionotropic receptor 64a): involved in, IMP PMID:21085119

Identifier: GO:0071468
Parent terms: is a response to acidic pH; is a cellular response to pH
